microRNA set: NFKBIA
Species: Homo sapiens
Database: miEAA, NPInter mature

microRNAs (56):
hsa-miR-101-3p, hsa-miR-1284, hsa-miR-154-3p, hsa-miR-1911-3p, hsa-miR-196a-3p, hsa-miR-196b-3p, hsa-miR-205-3p, hsa-miR-2054, hsa-miR-21-3p, hsa-miR-27b-3p, hsa-miR-3065-3p, hsa-miR-30a-3p, hsa-miR-30e-3p, hsa-miR-3163, hsa-miR-323a-3p, hsa-miR-323b-3p, hsa-miR-335-3p, hsa-miR-338-3p, hsa-miR-374a-3p, hsa-miR-4275, hsa-miR-4458, hsa-miR-452-3p, hsa-miR-4644, hsa-miR-466, hsa-miR-485-3p,
hsa-miR-487a-3p, hsa-miR-493-3p, hsa-miR-495-3p, hsa-miR-499a-3p, hsa-miR-548a-5p, hsa-miR-548b-3p, hsa-miR-548c-3p, hsa-miR-548d-3p, hsa-miR-548h-5p, hsa-miR-548i, hsa-miR-548j-5p, hsa-miR-548k, hsa-miR-548l, hsa-miR-548m, hsa-miR-548n, hsa-miR-548t-5p, hsa-miR-548w, hsa-miR-556-3p, hsa-miR-559, hsa-miR-568, hsa-miR-579-3p, hsa-miR-598-3p, hsa-miR-624-3p, hsa-miR-634, hsa-miR-653-5p,
hsa-miR-655-3p, hsa-miR-6884-5p, hsa-miR-708-3p, hsa-miR-767-3p, hsa-miR-802, hsa-miR-877-3p
